Sturnira lilium: curated Gene Ontology annotations
Source: UniProt-GOA
Evidence codes: ISS sequence or structural similarity

NADH dehydrogenase (ubiquinone) activity (molecular function, GO:0008137)
- MT-ND4L (NADH-ubiquinone oxidoreductase chain 4L): enables, ISS

mitochondrial inner membrane (cellular component, GO:0005743)
- MT-ND4L: located in, ISS
- MT-CYB (Cytochrome b): located in, ISS

respiratory chain complex I (cellular component, GO:0045271)
- MT-ND4L: part of, ISS
